Organism: Gallus gallus
Source: Gene Ontology annotations
Aspect: cellular component
Evidence codes: IBA biological aspect of ancestor; IEA electronic annotation

Genes annotated directly (2):
- HGS (hepatocyte growth factor-regulated tyrosine kinase substrate): part of, IEA
- STAM (signal transducing adaptor molecule): part of, IBA; IEA

GO term: ESCRT-0 complex
A protein complex required for the recycling of Golgi proteins, formation of lumenal membranes and sorting of ubiquitinated proteins into those membranes. This complex includes Vps1p and Hse1p in yeast and the Hrs and STAM proteins in mammals.
Identifier: GO:0033565
Synonyms: Hrs/STAM complex; Vps27p-Hse1p complex
Parent terms: is a ESCRT complex
